Organism: Mus musculus
Source: Alliance of Genome Resources disease annotations
Evidence codes: IEA electronic annotation

Associated genes (1):
- Tonsl (tonsoku-like, DNA repair protein): implicated via orthology, IEA based on TONSL (Hsa)

Disease: spondyloepimetaphyseal dysplasia, Sponastrime type
A spondyloepimetaphyseal dysplasia that is characterized by spondylar and nasal changes, with striations of the metaphyses that has material basis in autosomal recessive inheritance.
Identifier: DOID:5684
Synonyms: skeletal dysplasia with extra-skeletal manifestations; Sponastrime dysplasia; Spondylar and nasal alterations-striated metaphyses syndrome; Spondylar and nasal alterations with striated metaphyses; TONSL-related condition
Parent terms: is a autosomal recessive disease; is a spondyloepimetaphyseal dysplasia
